Organism: Homo sapiens
Source: Rat Genome Database disease ontology annotations
Evidence codes: EXP inferred from experiment; IAGP association of genotype and phenotype; ISS sequence or structural similarity

Genes annotated directly (1):
- GCK (glucokinase): EXP from CTD; IAGP from ClinVar; IAGP from OMIM; 22 more

Disease: familial hyperinsulinemic hypoglycemia 3
A hyperinsulinemic hypoglycemia characterized by autosomal dominant inheritance of a reduced threshold for insulin release and hypoglycemia induced by fasting or protein rich meals that has material basis in activating mutations in the GCK gene on chromosome 7p13.
Identifier: DOID:0070216
Synonyms: HHF3; hyperinsulinemic hypoglycemia due to glucokinase deficiency; hyperinsulinism due to glucokinase deficiency
Parent terms: is a autosomal dominant disease; is a hyperinsulinemic hypoglycemia
